Gene list: cyanidin 3-O-glucoside
Species: Homo sapiens
Database: Harmonizome dataset CTD Gene-Chemical Interactions
Link: http://ctdbase.org/detail.go?type=chem&acc=C114438
Set type: chemical
Association: gene-chemical associations by manual literature curation
Measurement: association by literature curation

Genes (11):
- AHR (aryl hydrocarbon receptor)
- AKT1 (AKT serine/threonine kinase 1)
- CASP3 (caspase 3)
- CYP1A1 (cytochrome P450 family 1 subfamily A member 1)
- FYN (FYN proto-oncogene, Src family tyrosine kinase)
- HIF1A (hypoxia inducible factor 1 subunit alpha)
- MAP2K4 (mitogen-activated protein kinase kinase 4)
- MAPK1 (mitogen-activated protein kinase 1)
- MAPK3 (mitogen-activated protein kinase 3)
- MMP2 (matrix metallopeptidase 2)
- PTGS2 (prostaglandin-endoperoxide synthase 2)
